# spondylometaepiphyseal dysplasia, short limb-hand type

Organism: Danio rerio
Source: Alliance of Genome Resources disease annotations
Evidence codes: IEA electronic annotation

A spondyloepimetaphyseal dysplasia characterized by short stature, short limbs and hands, and typical radiological features which include platyspondyly, metaphyseal, and epiphyseal involvement, short tubular bones of the limbs, and abnormal calcification of cartilage that has material basis in homozygous or compound heterozygous mutation in the DDR2 gene on chromosome 1q23.3.

Associated genes (2):
- ddr2a (discoidin domain receptor tyrosine kinase 2a): implicated via orthology, IEA based on DDR2 (Hsa)
- ddr2b (discoidin domain receptor tyrosine kinase 2b): implicated via orthology, IEA based on DDR2 (Hsa)

Identifier: DOID:0112196
Synonyms: SMED, Short Limb-Abnormal Calcification Type; SMED, short limb-hand type; SMED-SL; SMED-SL/AC; SMED type 2; SMED Type II
Parent terms: is a autosomal recessive disease; is a spondyloepimetaphyseal dysplasia; is a Dwarfism
